microRNA set: endoderm formation (GO:0001706)
Species: Mus musculus
Database: miEAA, GO Annotations indirect mature

microRNAs (53):
- mmu-let-7b-5p
- mmu-miR-101a-3p
- mmu-miR-10a-5p
- mmu-miR-10b-5p
- mmu-miR-1195
- mmu-miR-124-3p
- mmu-miR-128-3p
- mmu-miR-140-3p
- mmu-miR-149-5p
- mmu-miR-15a-5p
- mmu-miR-185-5p
- mmu-miR-18a-5p
- mmu-miR-18b-5p
- mmu-miR-190a-5p
- mmu-miR-190b-5p
- mmu-miR-1942
- mmu-miR-1a-3p
- mmu-miR-200a-3p
- mmu-miR-200c-3p
- mmu-miR-203-5p
- mmu-miR-26a-5p
- mmu-miR-29a-3p
- mmu-miR-29b-3p
- mmu-miR-3089-5p
- mmu-miR-30e-5p
- mmu-miR-324-3p
- mmu-miR-329-3p
- mmu-miR-339-5p
- mmu-miR-3473a
- mmu-miR-362-3p
- mmu-miR-425-5p
- mmu-miR-434-3p
- mmu-miR-448-5p
- mmu-miR-466f-3p
- mmu-miR-466i-3p
- mmu-miR-466q
- mmu-miR-467f
- mmu-miR-497b
- mmu-miR-5116
- mmu-miR-5135
- mmu-miR-654-3p
- mmu-miR-669c-3p
- mmu-miR-672-5p
- mmu-miR-680
- mmu-miR-690
- mmu-miR-692
- mmu-miR-702-3p
- mmu-miR-706
- mmu-miR-741-3p
- mmu-miR-802-5p
- mmu-miR-804
- mmu-miR-882
- mmu-miR-9-5p
